pool
Homo sapiens, Harmonizome dataset GeneRIF Biological Term Annotations

A mix of specimens from multiple individuals. (Experimental Factor Ontology, EFO_0000663)

Set type: biological term
Association: gene-biological term associations from literature-supported statements describing functions of genes
Measurement: association by literature curation

Genes (260):
NAMPT, CRB2, KDR, EIF2AK2, APOA1, CD34, BST2, THOC5, PRL, GRIP1, NR1H4, CP, EGLN1, NUDT5, AP3B1, NEK2, EP300, CETN2, CCNC, SCGB1A1, SYT2, CD79B, TBX3, CCND2, MSTN,
MAPK8, TSHR, MDM2, S100A6, CDKN2A, EGLN3, HMOX1, DDX4, TBXA2R, CYLD, GMNN, CDK3, LEP, ARRB1, DRD4, PCNA, PECAM1, LDLR, BLM, BCR, LMNA, ATP7B, MAPK14, PPP2CA, PROS1,
JAK2, TXNDC5, IL21, ID2, PRKACB, SELP, USF1, HMBS, CAPN3, AMHR2, CDH2, PITPNM1, MTR, PRKCE, BMI1, IL11, RRP1B, NCAM1, CACNA1F, CYP7A1, NONO, PLAUR, SCNN1A, RAB4A, TGFA,
FLT1, GNAQ, DDIT3, BCHE, TAPBP, PRTN3, RB1, ABCA1, PIP5K1C, PDE4A, CDH1, MMP14, RAB6A, MYH11, SLC2A4, CBX1, IFNG, KRAS, CTNNB1, ALDH1A1, AMBRA1, KAT5, CRP, PDE4D, MAPK1,
APOE, SOD1, MS4A1, NYX, PTPN6, PIK3CG, LIN28B, BCL2L1, LRP1, ASF1A, ADRB2, FGFR2, TRHR, GSK3A, DHCR24, RGR, ATXN1, NUDT1, TRPA1, TTR, EZH2, CAV1, U2AF2, VKORC1, CD4,
MYOD1, GATA2, NF1, CYP2E1, CXCR4, DDB2, SNCA, PAH, SHH, LYRM1, RHD, PDCD5, CACNA1G, SERPINE1, DERL1, AR, TRPC5, GFER, NRAS, SCARB1, PTEN, TERT, F2RL1, APOB, NHLRC1,
CDKN2B, PPP1R7, SAA@, SCNN1D, SLC17A9, AURKB, AKT1, TFPI, IFNGR1, SIK2, PPP1R11, SREBF1, FMR1, SCUBE2, FAS, HIF1A, KLRB1, DECR1, PLIN1, SORL1, SREBF2, TK2, EGFR, ARG1, BAD,
CLCN2, CASP3, HMGB1, PML, NUP88, ELANE, SURF1, CHCHD4, CDC25B, F5, HLA-A, PKP1, STAT3, CCNB1, RTEL1, JUN, LIPE, PER2, DDB1, NPC1, FKBP3, DIAPH3, HLA-E, CCDC26, STIM1,
BCL2, SFTPD, CDKN2C, CXCL8, AP2M1, CX3CL1, AHSP, TP53, HBA1, CEBPA, SIRT1, CDC20, ATP13A2, PPP1CA, XYLT2, ITCH, CYP1A1, NMNAT3, COMMD1, SAMHD1, DSG2, BIRC5, BAX, MCL1, IL7,
TCF12, HTT, ARID3A, CLU, IGFBP3, RET, RAF1, CDK1, PDCD1, PCSK2, KCNK9, PIP4K2A, PLIN2, MTHFR, CERK, CD8A, UNC13D, GSTP1, ARF6, CTSB, RARA, PPME1, IL15, RASGRP1, ABCB11,
STAT5B, CETP, GDF15, PTPA, NUCLEOLIN, MKS1, SELPLG, TNFSF10, CFTR, RAB27B
